# optic atrophy 1

Organism: Drosophila melanogaster
Source: Alliance of Genome Resources disease annotations
Evidence codes: IEA electronic annotation

An optic atrophy characterized by early childhood onset of visual impairment, temporal optic disc pallor, color vision deficits, and centrocecal scotoma of variable density that has material basis in heterozygous mutation in the OPA1 gene on chromosome 3q29.

Associated genes (2):
- Opa1 (Optic atrophy 1): implicated, CEA (P{lacW}Opa1<s3475>) PMID:39177028; CEA (P{TKO.GS00657}unspecified) PMID:40202868; CEA (P{TRiP.HMS00349}unspecified) PMID:39177028; 1 more | implicated via orthology, IEA based on OPA1 (Hsa); IEA based on MGM1 (Sce), OPA1 (Hsa), Opa1 (Mmu)
- wfs1 (wolfram syndrome 1): implicated via orthology, IEA based on WFS1 (Hsa)

Identifier: DOID:0111441
Synonyms: AUTOSOMAL DOMINANT OPTIC ATROPHY CLASSIC FORM; autosomal dominant optic atrophy Kjer type; dominant optic atrophies; Dominant Optic Atrophy; hereditary optic atrophy, autosomal dominant; hereditary optic atrophy, dominant
Parent terms: is a autosomal dominant disease; is a mitochondrial metabolism disease; is a Hereditary Optic Atrophies
